hsa-miR-133a
Homo sapiens, Harmonizome dataset TargetScan Predicted Conserved microRNA Targets

Link: http://www.targetscan.org/cgi-bin/targetscan/vert_70/targetscan.cgi?mirg=hsa-miR-133a
Set type: microRNA
Association: target gene-microRNA associations predicted using conserved miRNA seed sequences
Measurement: association by computational motif search

Genes (642):
ZIC3, SGTB, CETN3, ZNF354A, PIKFYVE, SLC6A1, UBA2, CLTA, SLC30A7, SGMS2, EDEM1, SMARCD1, GABPB2, PPP2CA, STXBP6, FAIM, TMEM128, LARP6, TRAM2, SUMO1, SEC61B, SLC50A1, B3GALNT1, PFAS, KIF3C,
RBMXL1, NUP153, PTPRO, ZNF280C, CAPN15, RBMX, NUP160, PKHD1, TFAP2D, AFTPH, PTPRZ1, RAPH1, SLC39A1, RBMXL2, ACAT2, FOXL2, PHF24, TRIQK, BICC1, ANKRD44, TIMM17A, PTH1R, FTL, VPS54, LANCL2,
SIMC1, EEF1AKMT3, ANKRD28, TLCD3A, PTPRK, MAML1, ZBTB35, MARF1, ZC3H11A, CNN2, THNSL1, GARNL3, FOXQ1, VKORC1, LHFPL6, TRHDE, RFFL, DCLRE1A, SGPP1, CMPK1, PML, STOM, LPIN2, PPP2CB, KCNA6,
ELFN1, SH3GL2, SLC4A1, EIF4A1, ATP7B, SNRK, GCH1, ZC3H14, RAP2C, LDLRAP1, LHX5, PDE8B, FHIP2A, CELF6, YES1, KCNMA1, PRKAB1, CRTAM, SV2A, ANKRD12, NAGS, TAOK1, AFAP1, TTPAL, SPRN,
DOLPP1, PTBP1, MED12L, ATOX1, RB1CC1, LOXL4, GPM6A, TENM1, VIRMA, UNC13A, SNX30, EIF4B, FGF1, SLC4A8, SFXN2, CELF4, PRRT2, VAT1, MSN, USP32, GON4L, C11orf58, CTXN2, CNOT1, USP6,
RAVER1, TSPAN18, TMEM167A, AGK, MYRF, TAGLN2, CAV2, ADCYAP1, ZC3H7A, GLRA2, GRM5, KCTD20, NDRG1, NIPA2, SEPHS2, WIPI2, ETF1, TENT5A, SP3, ATP6AP2, TUBB1, CNP, DELE1, DNAAF9, CAP1,
AGO1, PFN2, RARB, ELF3, FOXC1, MYH9, NEBL, SHISA5, ARHGAP12, GOLM2, AP1B1, PPFIA3, TBPL1, RBPJ, THRAP3, SNX15, TMOD3, RIC1, HS2ST1, EMP2, BAZ2A, MCL1, FOXP2, MRC2, RIMS1,
ANKRD46, PCGF2, CDK13, ELAVL1, AKAP9, GXYLT1, EXD2, SYT2, LRRC7, CMTM6, PTPRD, SF3B4, PEX5L, IFIT2, ENC1, ENPEP, FAM117B, CYLD, BTBD3, LASP1, SGK1, PIK3C2A, PTBP2, MTMR4, SFT2D3,
GABARAPL1, WIPF2, TMEM121B, ABCD2, CELF1, CPNE3, RFC1, PPFIA2, UBE2Q1, CEP85L, CSNK1G3, APPL2, FBXL2, NRIP3, SYNRG, SUPT16H, MID2, XIRP1, DAAM2, SVOP, MLLT3, ZBTB7B, PITPNB, VAMP2, CORO1C,
KCTD2, CTBP2, RGS3, FLVCR1, MEIS2, LAMB3, TPM4, MECOM, TNFRSF10D, STK4, C1orf216, FBXW11, EPS15, NAA40, RBM23, TXLNA, B3GNT9, SESN1, BNIP3L, PAN3, SLC41A1, TNFRSF10B, CACNA2D4, FBXL19, BCORL1,
TM9SF3, ARFIP2, ALDH5A1, GDI2, SOBP, PIP4K2B, KCTD15, PWWP2B, MMP14, CALM1, CRK, ADAMTS19, ZNF362, SLC12A9, MAP3K3, SFXN5, GPR173, SACM1L, SLC7A2, GDNF, PITPNM2, RCL1, JUP, AP1AR, SYNPO2L,
ADCY6, DYNC1LI2, COL5A3, ZNF740, PRELID3B, RCE1, AGRP, CASC3, TCF7, SETD6, LRRFIP1, STX5, SOX4, CLCN6, TFG, CUL4B, PFKFB3, TPD52, ZNRF3, SLC68A1, CCN2, PDIK1L, XPO1, ELF2, ADPRS,
IDH1, UNC80, PPP2R5E, CKAP4, HAUS2, PPP2R2D, BAG4, CERS2, ZNF217, FAM193B, EEF1A1, AQP1, FGFR1, GCLC, SGCD, PLEKHA8, ARHGDIA, FAM199X, LRRC2, NCAM2, TRIM56, AIF1L, PRDM1, BCL11A, EGFR,
SLC25A36, DNAJC3, PHIP, ID4, XPO4, LDOC1, NCKAP5L, VAPB, HS3ST5, ARPC5, TET3, ZNF322, ZHX1, WTAP, HOXA9, MEIS1, CDK5R1, ARL3, ZBTB10, ASH1L, TK2, NLE1, COL1A1, SYAP1, DOT1L,
MAN1A2, FOXG1, GRM7, HIVEP2, CUX1, ORAI2, RTN4RL1, PPP1R9B, SCOC, CAMKK2, SMIM14, GAS2, MLXIP, PURB, KLHL9, GNB4, SMPD4, DMXL1, NELFA, FSCN1, MYO9B, PPP2R5D, CCDC117, SLC33A1, MRGBP,
LETMD1, USH1G, CD47, YPEL2, C11orf24, FAM43B, SLC16A6, NUS1, SYT1, DUSP5, ARHGAP24, DCUN1D4, MAML3, TRIM55, NHSL3, CYRIA, GDI1, ARX, CILK1, POU4F1, GZF1, MAEA, SPTSSA, SLC25A39, DAPK2,
MIGA1, POU2F2, MTCL2, RAB34, WASF2, SIRT1, KCNK4, MAP3K2, SGSM1, SYT9, TENT5C, OTUD7B, JAZF1, HOXD1, GALNT16, DNAJB1, RALGAPB, C1QL1, ITPRIPL2, SLC7A8, PPP6R3, SENP1, PKNOX1, ZNF710, STIMATE,
CUX2, SLC6A6, CACUL1, ZNF395, CREB5, FAM13A, MMP15, KIF21A, RAB5C, FAF2, LTBP1, LZTS2, DCP1A, ADAMTS5, SPTY2D1, FBN2, EEIG2, DLGAP3, PTBP3, PDK3, RUNX1T1, PTPA, C2orf69, EYA4, LIN28B,
ANK2, LARP1, ARHGAP39, SIGLEC1, CAPN5, TMEM170B, PDE7A, DBNL, CDCA8, ZNF436, PREX1, ESYT1, FBN1, PRDM16, CASK, KCNJ12, ARSJ, CDIP1, PPM1H, PPIP5K1, TAFA5, DDX3X, TMEM200B, E2F7, UBXN7,
UBIAD1, TRAF3, ARRB1, CPLX2, SP1, MTX3, CHD2, GID8, MTPN, PTPRT, GLS, ABCC1, ZC3HAV1, ALPK3, THUMPD3, HLTF, PEAK1, ATRX, VAMP3, TGFB2, PARD6G, DUSP7, ZNF385A, FARP1, MRFAP1,
LZTS3, PDE10A, TOB2, CNNM2, FURIN, PDE8A, ZHX3, ELMO1, HMGXB3, QKI, EPHA7, LGALS8, AP2M1, UNC5C, SPOPL, TPM3, KMT2C, EYA1, SRPK1, SIX5, UNK, PHTF2, AAK1, UBE2Z, ZNF48,
SLC27A4, MAFG, SPTBN1, IQSEC1, LPGAT1, ACTR1A, TGOLN2, JDP2, ADCY5, NCAN, PAX7, KDM7A, TTYH3, TFE3, SLC8A2, KPNA4, SLC30A3, TMEM33, EPHB4, LEPROTL1, INSR, DLG2, ASB1, BCL2L1, SPRYD4,
TBL1X, HAPLN1, BCL2L2, EPOP, WNT4, HSPA13, TXNDC5, HYOU1, ABCG4, ZNF664, LCORL, AK2, TULP4, CSRNP1, NFAT5, UNKL, NWD2, NIPA1, GABBR2, KLHL42, TENT4B, KCNA1, ATP2A2, CACNA1B, FLT1,
FOXN3, HLF, POU2F1, ZBTB4, SPRY4, MIER3, BHLHE41, FOXK2, HIC2, STARD13, KIAA0232, NR2C2, TMEM87B, BSDC1, RBMS1, EPB41, SORBS3, TNRC6B, ABL2, DESI1, SCN2B, WDTC1, KLHDC10, ORC4, TEAD1,
SMPD3, FOXP4, NKD1, SFMBT2, LIN7C, KPNA6, UBFD1, PSD3, ZBTB38, SH3PXD2B, NFYA, NFIB, CNNM4, MINAR1, RICTOR, PGAP1, BTBD9, NFIA, LUZP1, XYLT1, DENND11, ANKRD52, NLGN2, RRP15, KIAA1549,
TGFBR1, GDF11, SPTLC2, SRGAP3, ILDR2, IGF1R, MRTFB, DSTYK, FOXP1, CSNK1G1, RAB27B, PITPNM3, GIGYF1, ESYT2, UCK2, NMT1, ADARB2
